SFXN1
Homo sapiens, miEAA, NPInter mature

microRNAs (128):
- hsa-miR-1-3p
- hsa-miR-106a-3p
- hsa-miR-106b-3p
- hsa-miR-10b-3p
- hsa-miR-1183
- hsa-miR-1243
- hsa-miR-1269a
- hsa-miR-1297
- hsa-miR-1323
- hsa-miR-134-5p
- hsa-miR-136-3p
- hsa-miR-144-3p
- hsa-miR-150-3p
- hsa-miR-154-3p
- hsa-miR-155-3p
- hsa-miR-15b-5p
- hsa-miR-16-1-3p
- hsa-miR-16-2-3p
- hsa-miR-181d-5p
- hsa-miR-195-3p
- hsa-miR-199a-5p
- hsa-miR-199b-5p
- hsa-miR-200b-3p
- hsa-miR-200c-3p
- hsa-miR-205-3p
- hsa-miR-206
- hsa-miR-20b-3p
- hsa-miR-211-3p
- hsa-miR-214-3p
- hsa-miR-223-3p
- hsa-miR-2276-3p
- hsa-miR-26a-2-3p
- hsa-miR-26b-3p
- hsa-miR-28-3p
- hsa-miR-299-3p
- hsa-miR-29b-2-5p
- hsa-miR-300
- hsa-miR-302a-3p
- hsa-miR-302b-3p
- hsa-miR-302d-3p
- hsa-miR-302e
- hsa-miR-30a-3p
- hsa-miR-30b-3p
- hsa-miR-30c-1-3p
- hsa-miR-30c-2-3p
- hsa-miR-30d-3p
- hsa-miR-30e-3p
- hsa-miR-31-5p
- hsa-miR-3118
- hsa-miR-3136-5p
- hsa-miR-3164
- hsa-miR-3171
- hsa-miR-3192-5p
- hsa-miR-323a-3p
- hsa-miR-338-3p
- hsa-miR-34b-3p
- hsa-miR-34c-3p
- hsa-miR-361-3p
- hsa-miR-365a-3p
- hsa-miR-365b-3p
- hsa-miR-372-3p
- hsa-miR-373-3p
- hsa-miR-379-3p
- hsa-miR-409-5p
- hsa-miR-421
- hsa-miR-424-5p
- hsa-miR-4269
- hsa-miR-4272
- hsa-miR-4282
- hsa-miR-4289
- hsa-miR-429
- hsa-miR-4310
- hsa-miR-4311
- hsa-miR-4465
- hsa-miR-449c-3p
- hsa-miR-485-3p
- hsa-miR-488-3p
- hsa-miR-493-3p
- hsa-miR-497-3p
- hsa-miR-501-3p
- hsa-miR-503-3p
- hsa-miR-514a-3p
- hsa-miR-514b-3p
- hsa-miR-519c-3p
- hsa-miR-519d-3p
- hsa-miR-520a-3p
- hsa-miR-520a-5p
- hsa-miR-520b-3p
- hsa-miR-520c-3p
- hsa-miR-520d-5p
- hsa-miR-520e-3p
- hsa-miR-520f-3p
- hsa-miR-525-3p
- hsa-miR-526b-3p
- hsa-miR-548a-5p
- hsa-miR-548b-3p
- hsa-miR-548c-3p
- hsa-miR-548d-3p
- hsa-miR-548h-5p
- hsa-miR-548i
- hsa-miR-548j-5p
- hsa-miR-548m
- hsa-miR-548n
- hsa-miR-548o-3p
- hsa-miR-548v
- hsa-miR-548w
- hsa-miR-550a-5p
- hsa-miR-551b-3p
- hsa-miR-559
- hsa-miR-562
- hsa-miR-573
- hsa-miR-576-3p
- hsa-miR-582-3p
- hsa-miR-589-3p
- hsa-miR-590-3p
- hsa-miR-607
- hsa-miR-613
- hsa-miR-640
- hsa-miR-641
- hsa-miR-646
- hsa-miR-656-3p
- hsa-miR-664a-3p
- hsa-miR-758-3p
- hsa-miR-761
- hsa-miR-764
- hsa-miR-93-3p
- hsa-miR-935
- hsa-miR-944
